# modification-dependent protein binding

Organism: Homo sapiens
Source: miEAA, miRPathDB GO Molecular function mature

microRNAs (5):
- hsa-let-7b-5p
- hsa-miR-484
- hsa-miR-21-5p
- hsa-miR-3144-3p
- hsa-miR-155-5p
